Charcot-Marie-Tooth disease recessive intermediate B
Xenopus tropicalis, Alliance of Genome Resources disease annotations

A Charcot-Marie-Tooth disease intermediate type that has material basis in compound heterozygous mutation in the KARS gene on chromosome 16q23.

Identifier: DOID:0110204
Synonyms: autosomal recessive intermediate Charcot-Marie-Tooth disease type B; Charcot-Marie-Tooth neuropathy recessive intermediate B; CMTRIB; RI-CMTB
Parent terms: is a Charcot-Marie-Tooth disease intermediate type; is a autosomal recessive disease
Evidence codes: IEA electronic annotation

Associated genes (1):
- kars1 (lysyl-tRNA synthetase 1): implicated via orthology, IEA based on KARS1 (Hsa), KRS1 (Sce)
